cellular response to oxidative stress
Homo sapiens, miEAA, miRPathDB GO Biological process mature

microRNAs (54):
hsa-miR-223-3p, hsa-miR-184, hsa-miR-451a, hsa-miR-138-5p, hsa-miR-34c-5p, hsa-miR-193b-3p, hsa-miR-34a-3p, hsa-miR-21-5p, hsa-miR-30a-5p, hsa-miR-132-3p, hsa-miR-143-3p, hsa-miR-145-5p, hsa-miR-125a-5p, hsa-miR-141-3p, hsa-miR-206, hsa-miR-182-5p, hsa-miR-218-5p, hsa-miR-135a-5p, hsa-miR-875-5p, hsa-miR-29b-3p, hsa-miR-26b-5p, hsa-miR-27a-3p, hsa-miR-378b, hsa-miR-210-3p, hsa-miR-935,
hsa-miR-34a-5p, hsa-miR-221-3p, hsa-miR-203a-3p, hsa-miR-181a-5p, hsa-miR-200b-3p, hsa-miR-892b, hsa-miR-126-3p, hsa-miR-200c-3p, hsa-miR-4638-3p, hsa-miR-96-5p, hsa-miR-214-3p, hsa-miR-155-5p, hsa-miR-29c-3p, hsa-miR-422a, hsa-miR-9-3p, hsa-miR-200a-3p, hsa-miR-1179, hsa-miR-153-3p, hsa-miR-429, hsa-miR-22-3p, hsa-miR-23b-3p, hsa-miR-133b, hsa-miR-29a-3p, hsa-miR-26a-5p, hsa-miR-27b-3p,
hsa-miR-9-5p, hsa-miR-494-3p, hsa-miR-378a-3p, hsa-miR-125b-5p
